Notch signaling pathway
Sus scrofa, Gene Ontology annotations

The series of molecular signals initiated by an extracellular ligand binding to the receptor Notch on the surface of a target cell, and ending with the regulation of a downstream cellular process, e.g. transcription.

Identifier: GO:0007219
Synonyms: N signaling pathway; N signalling pathway; Notch receptor signaling pathway; Notch receptor signalling pathway; Notch signalling pathway; Notch-receptor signaling pathway
Parent terms: is a cell surface receptor signaling pathway
Child terms with annotated genes: positive regulation of transcription of Notch receptor target (4); Notch receptor processing, ligand-dependent (1); Notch signaling pathway involved in arterial endothelial cell fate commitment (1)
Aspect: biological process
Evidence codes: IBA biological aspect of ancestor; IEA electronic annotation; ISS sequence or structural similarity

Genes annotated directly (1):
- GMDS (GDP-mannose 4,6-dehydratase): involved in, ISS

Genes annotated directly: involved in, IBA (7):
- ADAM17 (ADAM metallopeptidase domain 17)
- HELT (helt bHLH transcription factor)
- MIB1 (MIB E3 ubiquitin protein ligase 1)
- PSEN1 (presenilin 1)
- PSEN2 (presenilin 2)
- SORBS2 (sorbin and SH3 domain containing 2)
- SUSD5 (sushi domain containing 5)

Genes annotated directly: involved in, IEA (23):
RITA1, NOTCH1, NOTCH4, POFUT1, DTX3L, NOTCH2, MAML2, SNAI2, BLOC1S2, JAG2, GNPTAB, DTX4, JAG1, SNAI1, ZNF423, HOXD3, CFAP58, ASCL1, MAML3, NOTCH3, NRARP, MECP2, MAML1

Genes annotated directly: involved in, IBA; IEA (8):
HES5, HEY2, HEY1, APH1A, ADAM10, HES1, APH1B, HEYL

Genes annotated directly: involved in, IEA; IBA (6):
DTX3, DLL3, DTX1, DLL1, DLL4, DTX2

Further genes annotated to more specific terms (1):
RBPJ
